Epstein-Barr virus infectious disease
Mus musculus, Alliance of Genome Resources disease annotations

A viral infectious disease that has material basis in Human gammaherpesvirus 4 (Lymphocryptovirus humangamma4).

Identifier: DOID:2938
Synonyms: EBV Infection; EBV Infections; Epstein-Barr virus infection; Epstein-Barr Virus Infections; Human Herpes Virus 4 Infections; Human Herpesvirus 4 Infections
Parent terms: is a Herpesviridae Infections; is a Tumor Virus Infections
Child terms with annotated genes: X-linked immunodeficiency with magnesium defect, Epstein-Barr virus infection, and neoplasia (1); infectious mononucleosis (12); Burkitt lymphoma (7)
Evidence codes: IEA electronic annotation

Associated genes (10):
- Mir146 (microRNA 146): marker via orthology, IEA based on MIR146A (Hsa)
- Foxp3 (forkhead box P3): marker via orthology, IEA based on FOXP3 (Hsa)
- Itgb2 (integrin beta 2): marker via orthology, IEA based on ITGB2 (Hsa)
- Itgb2l (integrin beta 2-like): marker via orthology, IEA based on ITGB2 (Hsa)
- Aicda (activation-induced cytidine deaminase): marker via orthology, IEA based on AICDA (Hsa)
- Fgfr2 (fibroblast growth factor receptor 2): implicated via orthology, IEA based on FGFR2 (Hsa)
- Cd68 (CD68 antigen): marker via orthology, IEA based on CD68 (Hsa)
- Pten (phosphatase and tensin homolog): implicated via orthology, IEA based on PTEN (Hsa)
- Cd163 (CD163 antigen): marker via orthology, IEA based on CD163 (Hsa)
- Trp73 (transformation related protein 73): implicated via orthology, IEA based on TP73 (Hsa)

Further genes annotated to more specific terms (19):
Bcl2l2, Btk, Calr, Cd40, Cd79b, Fas, Fasl, Gstm1, Gstm2, Gstm3, Gstm6, Gstt1, H2-Eb1, H2-Eb2, Il27, Magt1, Mir23b, Myc, Sod2
